Chylothorax
Rattus norvegicus, Rat Genome Database disease ontology annotations

The presence of chyle in the thoracic cavity. (Dorland, 27th ed)

Identifier: DOID:9007840
Parent terms: is a pleural disease
Child terms with annotated genes: congenital chylothorax (3)
Evidence codes: ISO sequence orthology

Genes annotated directly (8):
- Kcnj2 (potassium inwardly-rectifying channel, subfamily J, member 2): ISO from ClinVar PMID:12148092
- Mif (macrophage migration inhibitory factor): ISO PMID:17295350
- Ptpn11 (protein tyrosine phosphatase, non-receptor type 11): ISO from ClinVar PMID:11704759
- Sos1 (SOS Ras/Rac guanine nucleotide exchange factor 1): ISO from ClinVar PMID:17143285
- Zeb2 (zinc finger E-box binding homeobox 2): ISO from ClinVar PMID:16053902
- Kras (KRAS proto-oncogene, GTPase): ISO from ClinVar PMID:16474405
- Gja1 (gap junction protein, alpha 1): ISO PMID:27899284
- Notch2 (notch receptor 2): ISO from ClinVar PMID:25741868

Further genes annotated to more specific terms (3):
Elk3, Itga9, Pkd1l1
